Organism: Schizosaccharomyces pombe
Source: Gene Ontology annotations
Aspect: cellular component
Evidence codes: IDA direct assay; IEA electronic annotation

Genes annotated directly (2):
- alp5 (chromatin-remodeling complex subunit Arp4): part of, IDA PMID:15483052
- eaf7: part of, IEA

Further genes annotated to more specific terms (12):
- act1 (actin)
- alp13
- bdc1 (bromodomain-containing protein 1)
- eaf6
- epl1
- mst1
- png1 (chromatin modification-related protein)
- png2 (chromatin modification family protein Png2)
- swc4
- tra2 (phosphatidylinositol kinase-like protein Tra2)
- vid21
- yaf9 (NuA4 and Swr1 complex YEATS family subunit Yaf9)

GO term: H4/H2A histone acetyltransferase complex
A multisubunit complex that catalyzes the acetylation of histones H4 and H2A.
Identifier: GO:0043189
Synonyms: H4/H2A HAT complex
Parent terms: is a H4 histone acetyltransferase complex
Child terms with annotated genes: NuA4 histone acetyltransferase complex (14)
